# Metabolism of xenobiotics by cytochrome P450

Organism: Homo sapiens
Source: miEAA, miRPathDB KEGG mature

microRNAs (7):
- hsa-miR-182-3p
- hsa-miR-152-5p
- hsa-miR-6509-3p
- hsa-miR-548u
- hsa-miR-376c-3p
- hsa-miR-597-3p
- hsa-miR-4645-3p
